# GOCC_PRESYNAPTIC_CYTOSOL

Organism: Homo sapiens
Source: MSigDB 2026.2.Hs, GO cellular component

presynaptic cytosol

Members (26):
ARL6IP5, PRKCG, FBXO45, SENP5, ANKS1B, CALM2, UBE2I, BAIAP2, SYT1, LRRK2, PNKD, CALM3, FUS, PRKCB, SH3GL2, USP14, PIAS1, CALB1, CALM1, GDI1, C9orf72, SUMO3, PIAS3, SENP1, SENP7,
HTT

Exact source: GO:0099523
